GO term: luminal surveillance complex
Species: Sus scrofa
Database: Gene Ontology annotations
Description: A multiprotein complex that recognizes ERAD-luminal misfolded substrates and brings them to the ubiquitination/extraction machinery. In yeast, this complex consists of Yos9p, Kar2p and Hrd3p proteins.
Identifier: GO:0034099
Parent terms: is a endoplasmic reticulum protein-containing complex; part of endoplasmic reticulum lumen
Aspect: cellular component
Evidence codes: IEA electronic annotation

Genes annotated directly (2):
- SEL1L (SEL1L adaptor subunit of ERAD E3 ubiquitin ligase): part of, IEA
- SYVN1 (synoviolin 1): part of, IEA
